Organism: Mus musculus
Source: Enrichr library KOMP2 Mouse Phenotypes 2022
Set type: genes associated with a phenotype
Resource: https://www.mousephenotype.org/

Genes (18):
Cdkn2a, Daam2, Fancd2, Ide, Itch, Nsun2, Phf20, Plod1, Prdm14, Prkcz, Rhobtb3, Secisbp2, Slc20a2, Slc30a8, Smc3, Socs7, Spns2, Tmem165

Gene list: Developmental And Structural Abnormality (MPATH:55)
